# recurrent respiratory papillomatosis

Organism: Mus musculus
Source: Alliance of Genome Resources disease annotations
Evidence codes: IEA electronic annotation

A respiratory system benign neoplasm that is characterized by recurrent wart-like growths on the surface of the larynx, trachea, or lungs, commonly caused by human papillomavirus types 6 and 11.

Associated genes (12):
- Cd274 (CD274 antigen): marker via orthology, IEA based on CD274 (Hsa)
- Foxp3 (forkhead box P3): implicated via orthology, IEA based on FOXP3 (Hsa)
- H2-Ab1 (histocompatibility 2, class II antigen A, beta 1): implicated via orthology, IEA based on HLA-DQB1 (Hsa)
- H2-Eb1 (histocompatibility 2, class II antigen E beta): implicated via orthology, IEA based on HLA-DRB1 (Hsa)
- H2-Eb2 (histocompatibility 2, class II antigen E beta2): implicated via orthology, IEA based on HLA-DRB1 (Hsa)
- Kir3dl1 (killer cell immunoglobulin-like receptor, three domains, long cytoplasmic tail, 1): implicated via orthology, IEA based on KIR2DS1 (Hsa), KIR2DS5 (Hsa), KIR3DS1 (Hsa)
- Kir3dl2 (killer cell immunoglobulin-like receptor, three domains, long cytoplasmic tail, 2): implicated via orthology, IEA based on KIR2DS1 (Hsa), KIR2DS5 (Hsa), KIR3DS1 (Hsa)
- Nlrp1a (NLR family, pyrin domain containing 1A): implicated via orthology, IEA based on NLRP1 (Hsa)
- Nlrp1b (NLR family, pyrin domain containing 1B): implicated via orthology, IEA based on NLRP1 (Hsa)
- Nlrp3 (NLR family, pyrin domain containing 3): marker via orthology, IEA based on NLRP3 (Hsa)
- Pdcd1 (programmed cell death 1): marker via orthology, IEA based on PDCD1 (Hsa)
- Tap1 (transporter 1, ATP-binding cassette, sub-family B (MDR/TAP)): implicated via orthology, IEA based on TAP1 (Hsa)

Identifier: DOID:0081463
Synonyms: congenital juvenile recurrent respiratory papillomatosis; JRRP; juvenile laryngeal papilloma; Juvenile-onset recurrent respiratory papillomatosis; Laryngeal papilloma, recurrent; Recurrent Respiratory Papillomatosis
Parent terms: is a respiratory system benign neoplasm; is a Human papillomavirus infectious disease; is a papilloma; is a Respiratory Tract Infections
